transferrin receptor binding (GO:1990459)
Homo sapiens, miEAA, GO Annotations indirect mature

microRNAs (239):
hsa-miR-4510, hsa-miR-6507-5p, hsa-miR-16-5p, hsa-miR-19a-5p, hsa-miR-3162-5p, hsa-miR-148b-3p, hsa-miR-195-5p, hsa-miR-548aa, hsa-miR-193b-3p, hsa-miR-6832-5p, hsa-miR-30b-3p, hsa-miR-3606-3p, hsa-miR-6788-5p, hsa-miR-30c-1-3p, hsa-miR-129-5p, hsa-miR-6731-5p, hsa-miR-3140-3p, hsa-miR-1827, hsa-miR-4659a-5p, hsa-miR-582-5p, hsa-miR-4306, hsa-miR-548f-3p, hsa-miR-383-3p, hsa-miR-640, hsa-miR-6785-5p,
hsa-miR-503-5p, hsa-miR-548ay-3p, hsa-miR-338-5p, hsa-miR-3934-5p, hsa-miR-203b-3p, hsa-miR-4789-3p, hsa-miR-574-5p, hsa-miR-451a, hsa-miR-3926, hsa-miR-3144-3p, hsa-miR-10b-5p, hsa-miR-1273h-5p, hsa-miR-221-3p, hsa-miR-6746-5p, hsa-miR-26b-5p, hsa-miR-548e-3p, hsa-miR-223-3p, hsa-miR-548az-3p, hsa-miR-548s, hsa-miR-219a-1-3p, hsa-miR-6848-3p, hsa-miR-6513-5p, hsa-miR-186-3p, hsa-miR-887-5p, hsa-miR-222-3p,
hsa-miR-329-3p, hsa-miR-30c-5p, hsa-miR-6878-3p, hsa-miR-4680-5p, hsa-miR-6514-5p, hsa-miR-603, hsa-miR-6086, hsa-miR-8070, hsa-miR-4534, hsa-miR-7158-3p, hsa-miR-6867-5p, hsa-miR-6771-5p, hsa-miR-3941, hsa-miR-377-5p, hsa-miR-8085, hsa-miR-6130, hsa-miR-5702, hsa-miR-8485, hsa-miR-24-3p, hsa-miR-5695, hsa-miR-155-5p, hsa-miR-3913-5p, hsa-miR-423-5p, hsa-miR-6790-3p, hsa-miR-3689b-3p,
hsa-miR-1321, hsa-miR-2054, hsa-miR-513b-3p, hsa-miR-3689c, hsa-miR-4728-5p, hsa-miR-3190-5p, hsa-miR-28-5p, hsa-miR-342-3p, hsa-miR-6126, hsa-miR-1265, hsa-miR-4756-5p, hsa-miR-6127, hsa-miR-6133, hsa-miR-944, hsa-miR-203a-3p, hsa-miR-148a-3p, hsa-miR-552-3p, hsa-miR-380-3p, hsa-miR-4478, hsa-miR-744-3p, hsa-miR-3658, hsa-miR-149-3p, hsa-miR-5694, hsa-miR-4708-5p, hsa-miR-519d-5p,
hsa-miR-548t-3p, hsa-miR-1976, hsa-miR-497-3p, hsa-miR-15a-5p, hsa-miR-513c-3p, hsa-miR-335-5p, hsa-miR-615-3p, hsa-miR-6864-5p, hsa-miR-7977, hsa-miR-548at-3p, hsa-miR-8055, hsa-miR-4789-5p, hsa-miR-887-3p, hsa-miR-708-5p, hsa-miR-6088, hsa-miR-185-5p, hsa-miR-19b-2-5p, hsa-miR-5582-5p, hsa-miR-4284, hsa-miR-190a-3p, hsa-miR-100-5p, hsa-miR-520g-3p, hsa-miR-1228-3p, hsa-miR-571, hsa-miR-892b,
hsa-let-7a-5p, hsa-miR-410-3p, hsa-miR-200b-3p, hsa-miR-4739, hsa-miR-1193, hsa-miR-125a-5p, hsa-miR-151a-3p, hsa-miR-6500-3p, hsa-miR-4649-3p, hsa-miR-2392, hsa-miR-6780a-5p, hsa-miR-6843-3p, hsa-miR-665, hsa-miR-362-3p, hsa-miR-759, hsa-miR-8082, hsa-miR-218-5p, hsa-miR-3929, hsa-miR-548as-3p, hsa-miR-378a-5p, hsa-miR-485-5p, hsa-miR-513b-5p, hsa-miR-6758-5p, hsa-miR-6883-5p, hsa-miR-4770,
hsa-miR-4653-3p, hsa-miR-548v, hsa-let-7b-5p, hsa-miR-23a-3p, hsa-miR-580-3p, hsa-miR-1224-3p, hsa-miR-6856-5p, hsa-miR-150-5p, hsa-miR-4731-3p, hsa-miR-28-3p, hsa-miR-3152-3p, hsa-miR-6885-3p, hsa-miR-6884-5p, hsa-miR-513a-3p, hsa-miR-6832-3p, hsa-miR-19a-3p, hsa-miR-4732-5p, hsa-miR-504-5p, hsa-miR-223-5p, hsa-miR-520h, hsa-miR-5582-3p, hsa-miR-6821-3p, hsa-miR-4537, hsa-miR-7106-5p, hsa-miR-3689a-3p,
hsa-miR-4801, hsa-miR-125a-3p, hsa-miR-4672, hsa-miR-7160-5p, hsa-miR-450a-1-3p, hsa-miR-200a-3p, hsa-miR-8056, hsa-miR-200c-3p, hsa-miR-655-5p, hsa-miR-4722-5p, hsa-miR-187-5p, hsa-miR-548a-3p, hsa-miR-769-3p, hsa-miR-548ar-3p, hsa-miR-30c-2-3p, hsa-miR-32-3p, hsa-miR-127-3p, hsa-miR-1260b, hsa-miR-10a-5p, hsa-miR-497-5p, hsa-miR-95-5p, hsa-miR-6760-5p, hsa-miR-4320, hsa-miR-6799-5p, hsa-miR-8080,
hsa-miR-6504-3p, hsa-miR-1284, hsa-miR-6756-3p, hsa-miR-345-3p, hsa-miR-3937, hsa-miR-6768-5p, hsa-miR-4511, hsa-miR-3150b-3p, hsa-miR-5580-3p, hsa-miR-4644, hsa-miR-6873-5p, hsa-miR-488-5p, hsa-miR-4659b-5p, hsa-miR-764, hsa-miR-6779-5p, hsa-miR-23b-3p, hsa-miR-605-3p, hsa-miR-3127-3p, hsa-miR-95-3p, hsa-miR-3163, hsa-miR-19b-1-5p, hsa-miR-4784, hsa-miR-98-5p, hsa-miR-4742-3p, hsa-miR-6878-5p,
hsa-miR-4493, hsa-miR-199a-5p, hsa-miR-548ap-3p, hsa-miR-197-3p, hsa-miR-193a-3p, hsa-miR-3122, hsa-miR-7162-3p, hsa-miR-143-3p, hsa-miR-511-3p, hsa-miR-6778-3p, hsa-miR-101-3p, hsa-miR-519e-5p, hsa-miR-6129, hsa-miR-515-5p
